spondyloepiphyseal dysplasia, sensorineural hearing loss, intellectual developmental disorder, and Leber congenital amaurosis
Homo sapiens, Alliance of Genome Resources disease annotations

A syndrome characterized by early-onset retinal degeneration, sensorineural hearing loss, short stature, vertebral anomalies, epiphyseal dysplasia, and motor and intellectual delay that has material basis in homozygous or compound heterozygous mutation in NMNAT1 on chromosome 1p36.22.

Identifier: DOID:0112290
Synonyms: SHILCA; SHILCA Syndrome; SPONDYLOEPIPHYSEAL DYSPLASIA, SENSORINEURAL HEARING LOSS, IMPAIRED INTELLECTUAL DEVELOPMENT, AND LEBER CONGENITAL AMAUROSIS
Parent terms: is a autosomal recessive disease; is a spondyloepiphyseal dysplasia; is a sensorineural hearing loss; is a intellectual disability; is a Leber congenital amaurosis; is a syndrome
Evidence codes: IAGP association of genotype and phenotype

Associated genes (1):
- NMNAT1 (nicotinamide nucleotide adenylyltransferase 1): implicated, IAGP
